# periventricular nodular heterotopia 8

Organism: Homo sapiens
Source: GenCC gene-disease validity submissions

Genes (1):
- ARF1 (ARF GTPase 1): moderate (autosomal dominant, Ambry Genetics); strong (autosomal dominant, Labcorp Genetics (formerly Invitae)) PMID:28868155 PMID:36345169; strong (autosomal dominant, G2P) PMID:28868155 PMID:33057194; strong (autosomal dominant, PanelApp Australia) PMID:28868155 PMID:34353862

Identifier: MONDO:0032588
